autosomal recessive nonsyndromic deafness 25
Homo sapiens, Rat Genome Database disease ontology annotations

An autosomal recessive nonsyndromic deafness that is characterized by prelingual onset with moderate to profound, progressive hearing loss and has material basis in mutation in the GRXCR1 gene on chromosome 4p13.

Identifier: DOID:0110483
Synonyms: autosomal recessive deafness 25; AUTOSOMAL RECESSIVE NONSYNDROMIC HEARING LOSS 25; DFNB25
Parent terms: is a autosomal recessive nonsyndromic deafness
Evidence codes: IAGP association of genotype and phenotype

Genes annotated directly (1):
- GRXCR1 (glutaredoxin and cysteine rich domain containing 1): IAGP from ClinVar; IAGP from OMIM; IAGP from ClinVar PMID:16380907; 6 more
